Organism: Homo sapiens
Source: Enrichr library Jensen TISSUES
Set type: genes or proteins expressed in a tissue or cell type
Resource: http://tissues.jensenlab.org/

Genes (18):
- ALOX12 (arachidonate 12-lipoxygenase, 12S type)
- ALOX15 (arachidonate 15-lipoxygenase)
- AR (androgen receptor)
- BTG2 (BTG anti-proliferation factor 2)
- CORIN (corin, serine peptidase)
- FOLH1 (folate hydrolase 1)
- FURIN (furin, paired basic amino acid cleaving enzyme)
- GRP (gastrin releasing peptide)
- GRPR (gastrin releasing peptide receptor)
- KLK3 (kallikrein related peptidase 3)
- KRT6B (keratin 6B)
- PCSK2 (proprotein convertase subtilisin/kexin type 2)
- PCSK5 (proprotein convertase subtilisin/kexin type 5)
- PCSK6 (proprotein convertase subtilisin/kexin type 6)
- PCSK7 (proprotein convertase subtilisin/kexin type 7)
- PTK2 (protein tyrosine kinase 2)
- TOB2 (transducer of ERBB2, 2)
- ZNF92 (zinc finger protein 92)

Set: PC-3_cell
